Gene list: decreased muscle spindle number
Species: Mus musculus (genes given as human orthologs)
Database: Harmonizome dataset MPO Gene-Phenotype Associations
Description: reduced number of the sensory organs in muscle that are involved in the stretch reflex (Mammalian Phenotype Ontology, MP_0008486)
Link: http://www.informatics.jax.org/searches/Phat.cgi?id=MP:0008486
Set type: phenotype
Association: gene-phenotype associations from phenotyping studies of knockout mice
Measurement: association by various assays depending on phenotype

Genes (7):
BACE1, EGR3, NGFR, NRG1, NTF3, RUNX3, SHC1
